epithelial recurrent erosion dystrophy
Rattus norvegicus, Alliance of Genome Resources disease annotations

An epithelial and subepithelial dystrophy that is characterized by frequent painful recurrent corneal erosions, small gray anterior stromal flecks associated with larger focal gray-white disc-shaped, circular, or wreath-like lesions with central clarity.

Identifier: DOID:0070337
Synonyms: COL17A1; ERED; recurring hereditary corneal erosions
Parent terms: is a autosomal dominant disease; is a epithelial and subepithelial dystrophy
Evidence codes: IEA electronic annotation

Associated genes (1):
- Col17a1 (collagen type XVII alpha 1 chain): implicated via orthology, IEA based on COL17A1 (Hsa)
